Transcription factor: SUPT20H (SPT20 homolog, SAGA complex component)
Species: Homo sapiens
Database: TFLink, small- and large-scale evidence

Targets (1218):
AAAS AAR2 AARSD1 AASDH ABCB8 ABCB9 ABCF2 ABCF3 ABHD2 ABT1 ACAD11 ACAD9 ACO2 ACOT13 ACOT8 ACOX3 ACP1 ACP2 ACSF3 ADAP2 ADAR ADAT2 ADPGK ADPRHL1 ADPRS
AGBL5 AGPAT1 AHCYL2 AHSA1 AIRIM AK2 AKAP8L ALDH6A1 ALG1 ALG10 ALG10B ALKBH3 ALKBH5 ALKBH7 AMN1 ANAPC15 ANAPC2 ANAPC5 ANKFY1 ANKHD1 ANKHD1-EIF4EBP3 ANKRD11 ANKRD16 ANKRD26 AP2A1
AP2B1 AP2M1 AP2S1 AP3S1 AP3S2 AP5Z1 APBB3 APTX AQR AREL1 ARHGAP1 ARHGEF2 ARID3A ARMC1 ARMC6 ATAD3B ATG12 ATG5 ATP13A4 ATP5F1B ATP5F1D ATP5MF ATP5MF-PTCD1 ATP5PD ATP6V1C1
AURKAIP1 B4GALT5 B4GALT7 BANF1 BANP BAP1 BBS1 BCKDHA BECN1 BLOC1S1 BLOC1S3 BMF BMS1 BOD1 BOLA1 BORCS8 BPGM BRCA1 BRF2 BRIX1 BTBD10 BTD BUB1B BUB3 BUD23
BYSL C12orf43 C12orf60 C12orf76 C17orf75 C1D C1orf74 C6orf52 C8orf33 C8orf44 CACTIN CALCOCO1 CAMKK2 CAMTA1 CANX CAPZA1 CATSPERD CCAR2 CCDC106 CCDC12 CCDC142 CCDC159 CCDC163 CCDC174 CCDC191
CCDC47 CCDC59 CCDC77 CCDC86 CCDC90B CCDC97 CCHCR1 CCNA2 CCNK CCNT1 CCT4 CCT6B CD69 CDADC1 CDC123 CDC23 CDC5L CDCA3 CDCA8 CDK11A CDK12 CDK5RAP1 CDKAL1 CDKN2C CELF3
CENPA CENPK CENPL CENPP CENPQ CENPW CEP128 CEP250 CEP290 CFAP298 CFAP298-TCP10L CFAP410 CFAP90 CFAP99 CGGBP1 CHCHD3 CHCHD4 CHLSN CHMP1B CHMP4A CHMP4B CHRNB1 CHTOP CHURC1 CHURC1-FNTB
CIAO2A CIAPIN1 CIC CIITA CKLF CKLF-CMTM1 CLPB CLPTM1L CMBL CMTM3 CNOT1 CNOT3 CNPY2 COASY COMMD1 COMMD2 COPB2 COPE COPS2 COPS4 COPS5 COPS7B COPS8 COPZ1 COQ4
COQ9 CORO7 COX16 CPSF1 CRBN CREBBP CRTC2 CSPP1 CSTPP1 CTNNA1 CTU2 CUL4A CWC25 CWC27 CWF19L1 CXorf38 CXXC1 CYB561D2 CYB5D1 CYTH2 DAGLB DARS2 DCAF11 DCAF15 DCAF7
DCAKD DCP1A DCTN4 DCTN5 DCTPP1 DCUN1D4 DDX19A DDX23 DDX41 DDX42 DDX49 DDX51 DDX55 DDX56 DENR DHDDS DHX33 DHX38 DMAP1 DNAAF10 DNAAF19 DNAJA3 DNAJB11 DNAJB12 DNAJC11
DNAJC18 DNAJC2 DNAJC21 DNAJC30 DNAJC8 DNM2 DNTTIP2 DPF2 DPH3 DPM1 DPP9 DRC10 DRC3 DRG2 DSTYK DUS2 DXO DYNC1I2 DYNLT1 DYNLT2 DYRK1B DZANK1 E2F4 ECD EEF1A1
EEF1D EEFSEC EFCAB7 EFTUD2 EHMT1 EID2B EIF1AD EIF2AK3 EIF2B4 EIF2D EIF2S2 EIF3E EIF3F EIF4A1 ELOC ELP4 EMC1 EMC10 EMC3 EMC4 EMC6 EMG1 ENPP3 ENSA ENY2
ERAL1 ERCC5 ERCC6L2 ERG28 ERGIC2 ERH ERMARD ERP44 ERVK3-1 EVI5L EWSR1 EXOC3L1 EXOC8 EXOSC3 EXOSC5 EXOSC9 FAF1 FAHD1 FAM117A FAM149B1 FAM162A FAM185A FAM187A FAM220A FAM222B
FAM228B FAM76A FAM91A1 FANCD2 FARS2 FAU FBH1 FBXL19 FBXL9P FBXO15 FBXO22 FBXO24 FBXO45 FBXW9 FCF1 FDPS FEM1A FERRY3 FLAD1 FMC1 FOXRED1 FRMD5 FRYL FSBP FZD1
G3BP1 GALK2 GAN GANC GAR1 GARIN5A GATAD2A GATB GATC GBF1 GCDH GDF5 GET3 GFM2 GHITM GIN1 GK5 GLOD4 GLRX5 GNL1 GNPTG GOLGA3 GPALPP1 GPAM GPATCH3
GPI GPR108 GPRIN2 GRAP2 GRK4 GSTCD GTF2B GTF2H1 GTF2H4 GTF3A GTF3C3 GTF3C5 GTPBP10 GTPBP2 GTPBP3 GTPBP4 H2AZ2 H3-3A HACL1 HAGH HASPIN HAX1 HBP1 HBS1L HDAC6
HDGF HDGFL2 HELQ HEMK2 HEXA HEXIM2 HIKESHI HIRA HMBOX1 HMGB1 HMGCR HMGXB3 HNRNPA0 HNRNPA1 HNRNPC HNRNPH3 HNRNPL HNRNPUL1 HOXC5 HPS4 HPS5 HSP90B1 HSPA5 HSPA6 HSPB6
HSPD1 HSPE1 HSPE1-MOB4 HYCC2 IARS1 ICE1 IDH3B IFRD2 IFT20 IFT27 IFT56 IFT74 IFT80 IFTAP IGHMBP2 IK ILF2 ILF3 IMMP1L ING3 INKA2 INO80B INO80B-WBP1 INTS12 INTS14
INTS5 INTS9 INVS IPO11 IPO4 IRGQ ISG20L2 ISOC2 ISY1 ITGA7 ITGAE ITGB3BP JARID2 JMJD4 JRK JUP KANSL1 KAT6A KAT6B KAT7 KATNB1 KBTBD4 KBTBD6 KCTD10 KCTD2
KCTD5 KDM5A KHSRP KIAA0232 KIAA0586 KIAA1143 KIF15 KLC4 KLHL20 KLRC2 KLRC4 KLRC4-KLRK1 KMT2A KMT2D KMT5C KRR1 KRTCAP2 LAMA1 LAMP1 LAMTOR5 LARP7 LARS1 LAS1L LDLRAD4 LENG1
LGALS3BP LIAS LIN52 LMAN2 LMF2 LONP1 LRCH4 LRP3 LRPPRC LRRC14 LRRC27 LRRC40 LRSAM1 LSG1 LSM5 LSM7 LTN1 LYRM4 LYSMD1 LZIC MAD2L1BP MAF1 MAFK MAGOH MAGOHB
MAIP1 MAN2C1 MAP2K7 MAP3K11 MAP3K7 MAPKAPK5 MARCHF6 MASP2 MCEE MCRS1 MDH1 MED1 MED18 MED20 MED23 MED24 MED27 MED6 MED9 MEF2B METTL15 METTL25 METTL25B METTL4 METTL9
MGAT5 MIA3 MIS18A MITD1 MIX23 MKRN2 MKS1 MLST8 MMACHC MMUT MNAT1 MOB4 MOCS3 MOK MPHOSPH10 MPV17L2 MRM3 MRPL1 MRPL13 MRPL16 MRPL2 MRPL20 MRPL21 MRPL24 MRPL28
MRPL3 MRPL30 MRPL39 MRPL4 MRPL40 MRPL44 MRPL47 MRPL48 MRPL49 MRPL53 MRPL55 MRPL57 MRPL9 MRPS17 MRPS18C MRPS23 MRPS31 MRS2 MRTO4 MSMO1 MT-ND1 MTBP MTERF4 MTHFSD MTIF2
MTMR9 MTOR MUL1 MVD MVK MYL11 MYPOP MZT2B NAA38 NAGPA NAIF1 NAPG NAT10 NBR1 NCAPH2 NCBP2 NCBP2AS2 NDC1 NDC80 NDOR1 NDUFA12 NDUFA2 NDUFA3 NDUFA7 NDUFAB1
NDUFAF1 NDUFAF8 NDUFB3 NDUFB5 NDUFB6 NDUFC2 NDUFC2-KCTD14 NDUFS3 NDUFS7 NDUFV3 NEMP1 NF2 NFAT5 NFATC2IP NFE2L1 NFIC NFKBIB NFX1 NFYB NGDN NHLRC3 NIF3L1 NIPSNAP2 NKAPD1 NLK
NME1 NME2 NMNAT1 NMT1 NOC4L NOL12 NOL8 NOL9 NOP14 NOP16 NOSIP NPM3 NPRL2 NR1H2 NR1H3 NSA2 NSL1 NSMCE2 NSUN2 NT5C2 NUBP2 NUBPL NUDCD1 NUDT13 NUDT18
NUDT21 NUDT5 NUF2 NUFIP1 NUMB NUP107 NUP153 NUP155 NUP160 NUP214 NUP54 NVL OAZ3 OGFOD1 OGFOD2 OPA1 OSCAR OXNAD1 P4HA3 PAAT PABIR1 PABPN1 PAGR1 PAK1IP1 PALB2
PBX3 PCID2 PCLAF PCNX3 PCYT1A PDCD6 PDCD6IP PDCD7 PDE12 PDE4A PDE6D PDRG1 PDZD2 PEF1 PEMT PER1 PET100 PEX1 PEX13 PEX3 PFKM PHB2 PHF12 PHF14 PHF5A
PHF7 PHLPP1 PHTF2 PIDD1 PIGG PIGL PIGT PIH1D2 PIK3R4 PIPOX PLAA PLOD3 PMEL PNO1 POLA2 POLDIP2 POLDIP3 POLE POLG POLR1F POLR1G POLR1H POLR2A POLR2K POLR3E
POLR3F POM121 POM121C POMGNT1 POP4 POU2F1 PPIL3 PPIL4 PPIP5K2 PPM1B PPP1R13L PPP1R3F PPP2R1A PPP2R3C PPP3CB PPP4R3B PPP6R1 PPRC1 PPWD1 PRCC PRDX1 PREB PRKACA PRKAR1A PRKRIP1
PRMT1 PRMT5 PRMT7 PRORP PROSER1 PROSER3 PRPF18 PRPF31 PRPF40B PRPF6 PRR3 PRRG2 PSCA PSENEN PSMB7 PSMC2 PSMC3 PSMC4 PSMD5 PSME3 PSMF1 PSTK PTCD1 PTPN21 PTPN23
PUF60 PURB PUS10 PWP1 PWWP2A PXMP2 PXMP4 QRICH1 QTRT2 RAB11B RAB18 RAB30 RAB35 RAB3D RAB40C RAB5B RAB8A RAD1 RAD18 RAD21 RAD23A RAD51AP1 RAD9A RALGAPA1 RANBP1
RANBP10 RANBP2 RANBP6 RBAK RBAK-RBAKDN RBBP5 RBM15 RBM19 RBM23 RBM28 RBM39 RBM42 RBM48 RCE1 RECQL4 RECQL5 RELA REXO4 RFX1 RFX2 RFXANK RGS1 RGS5 RHBDD3 RLF
RNF121 RNF139 RNF166 RNF167 RNF5 ROPN1L RPIA RPL12 RPL17 RPL17-C18orf32 RPL18 RPL23 RPL23A RPL24 RPL31 RPL36 RPL37 RPL5 RPL7L1 RPL9 RPLP2 RPRD2 RPS11 RPS13 RPS18
RPS26 RPS28 RPS29 RPS6 RPS6KB1 RPS6KB2 RPS7 RPTOR RPUSD2 RRM1 RRP15 RTEL1 RTEL1-TNFRSF6B RTTN RUVBL1 RXRB SAFB SAFB2 SAMHD1 SAP30BP SAR1B SAYSD1 SCFD2 SCNM1 SEC11A
SEC13 SEC22B SECISBP2 SELENOH SELP SENP1 SETD3 SF3A3 SF3B5 SF3B6 SFSWAP SH3YL1 SHARPIN SIN3A SIRT2 SIVA1 SKA3 SKP2 SLC24A1 SLC25A11 SLC25A25 SLC25A28 SLC25A42 SLC25A44 SLC27A5
SLC2A11 SLC33A1 SLC35A4 SLC35B1 SLC35E1 SLC39A3 SLC39A7 SLC39A9 SLC4A1AP SLC7A6OS SLX9 SMARCAD1 SMARCD3 SMC3 SMC4 SMG6 SMG7 SMG8 SMIM7 SMPD4 SNAP47 SNRNP27 SNRPC SNX1 SNX12
SNX15 SNX17 SOX6 SP1 SP2 SPAG7 SPAG8 SPC24 SPEF2 SPG7 SPHK2 SPNS1 SPON1 SPPL2B SPRTN SPSB3 SPTLC1 SPTLC2 SREBF2 SREK1IP1 SRFBP1 SRPRA SRRD SRRM5 SRSF1
SRSF10 SRSF11 SSBP1 SSNA1 SSU72 ST3GAL2 ST7L STAT3 STIP1 STK32C STMN3 STOML2 STRIP1 STT3A STX16 STX16-NPEPL1 STX18 STX4 SUGP2 SUMF1 SUPT7L SUPV3L1 SYNGR4 TACO1 TAF11
TARS1 TARS2 TAS1R1 TATDN3 TAX1BP3 TBC1D10B TBC1D19 TBCCD1 TBL3 TCERG1 TCF19 TCF3 TDP2 TEFM TEPSIN TFPT THAP7 TICRR TIGD5 TIGD6 TIMM17A TIMM21 TIMM22 TIMM29 TIMM9
TK2 TMA16 TMED2 TMEM101 TMEM106B TMEM115 TMEM128 TMEM138 TMEM141 TMEM143 TMEM160 TMEM18 TMEM183A TMEM203 TMEM205 TMEM208 TMEM209 TMEM222 TMEM242 TMEM245 TMEM259 TMEM38A TMEM39A TMEM41A TMEM41B
TMEM43 TMEM60 TMEM63C TMEM70 TMEM87A TMEM9 TMTC3 TNFAIP1 TNPO3 TNRC6B TOM1L2 TOMM22 TOMM40 TOMM6 TOP3B TOR1AIP1 TPCN1 TPP1 TPRA1 TRAF2 TRAPPC6A TRIAP1 TRIM46 TRIP10 TRIP4
TRMT1 TRMT2A TRMT44 TRMT61B TRUB1 TRUB2 TSFM TSKU TSLIG2 TSLIG3A TSLIG3B TSN TSNAXIP1 TSPAN31 TSR3 TSSC4 TTC1 TTC31 TTLL5 TUBB4B TUBD1 TUT1 TXN2 TXNL1 TXNL4B
TYW5 U2AF1L4 U2SURP UBA5 UBE2I UBE3B UBLCP1 UBP1 UBQLN1 UBR1 UBXN6 UNC45A UNK UQCC1 UQCC4 UQCC6 USP19 USP30 USP42 USP48 USP54 USPL1 UTP3 VANGL2 VARS2
VCP VCPIP1 VIPAS39 VIRMA VMA12 VPS25 VPS33A VPS50 VPS51 VPS52 VPS9D1 VTI1A VWA5A WASHC5 WBP11 WDPCP WDR11 WDR24 WDR31 WDR36 WDR4 WDR43 WDR53 WDR70 WDR74
WDR75 WDR83 WDR83OS WFDC1 WHR1 WNK1 WNT2B XAB2 XRCC2 XRCC3 XRCC5 YEATS4 YIPF2 YJU2 YJU2B ZBTB11 ZBTB17 ZBTB3 ZBTB35 ZBTB45 ZBTB6 ZC3H3 ZC3HC1 ZDHHC6 ZFAND2A
ZFP1 ZFYVE1 ZFYVE21 ZFYVE28 ZGRF1 ZKSCAN4 ZMAT2 ZMPSTE24 ZNF12 ZNF141 ZNF143 ZNF165 ZNF17 ZNF225 ZNF26 ZNF263 ZNF268 ZNF276 ZNF408 ZNF490 ZNF491 ZNF561 ZNF564 ZNF576 ZNF580
ZNF581 ZNF614 ZNF646 ZNF654 ZNF668 ZNF687 ZNF709 ZNF721 ZNF77 ZNF79 ZNF791 ZNF830 ZNF84 ZNFX1 ZNHIT1 ZNRD2 ZSWIM3 ZZZ3
